inositol hexakisphosphate phosphatase activity
Gallus gallus, Gene Ontology annotations

Catalysis of the reaction: myo-inositol hexakisphosphate + H2O = myo-inositol pentakisphosphate + phosphate.

Identifier: GO:0004446
Parent terms: is a inositol phosphate phosphatase activity
Child terms with annotated genes: inositol hexakisphosphate 4-phosphatase activity (1); inositol hexakisphosphate 3-phosphatase activity (1)
Aspect: molecular function
Evidence codes: IBA biological aspect of ancestor; IEA electronic annotation; ISS sequence or structural similarity

Genes annotated directly (1):
- MINPP1 (multiple inositol-polyphosphate phosphatase 1): enables, IBA; IEA; ISS
